protein transmembrane transport
Aspergillus nidulans FGSC A4, Gene Ontology annotations

The process in which a protein is transported across a membrane.

Identifier: GO:0071806
Synonyms: protein membrane transport
Parent terms: is a protein transport; is a transmembrane transport
Child terms with annotated genes: intracellular protein transmembrane transport (39)
Aspect: biological process
Evidence codes: IEA electronic annotation

Genes annotated directly (2):
- ANIA_08059 (translocation channel protein TIM22): involved in, IEA
- ANIA_10159 (uncharacterized protein): involved in, IEA

Further genes annotated to more specific terms (39):
AN0122 ANIA_00417 ANIA_00559 ANIA_01105 ANIA_01442 ANIA_01892 ANIA_03375 ANIA_04056 ANIA_04580 ANIA_04589 ANIA_04633 ANIA_05588 ANIA_06258 ANIA_06269 ANIA_06348 ANIA_07360 ANIA_07721 ANIA_08246 ANIA_09118 ANIA_10215 ANIA_10828 grpE hsp70 pam16 pam17
pam18 pex1 pex10 pex12 pex13 pex14 pex20 pex6 pex7 tim21 tim44 tim50 tom40 tom70
